Phenotype: Telecanthus
Organism: Homo sapiens
Source: Human Phenotype Ontology gene annotations
Distance between the inner canthi more than two standard deviations above the mean (objective); or, apparently increased distance between the inner canthi.
Identifier: HP:0000506
Synonyms: Corners of eye widely separated; Dystopia canthorum; Increased distance between medial canthi; Increased inner canthal distance; Increased intercanthal distance
Parent terms: is a Abnormal eyelid morphology

Genes with this phenotype in their diseases (185):
- ARVCF: 22q11.2 deletion syndrome (ORPHA:567, very frequent)
- DOCK7: developmental and epileptic encephalopathy, 23 (OMIM:615859, 2/3); Early-onset epileptic encephalopathy-cortical blindness-intellectual disability-facial dysmorphism syndrome (ORPHA:411986, frequent)
- LIG4: LIG4 syndrome (ORPHA:99812, frequent)
- BRPF1: Distal deletion 3p syndrome (ORPHA:1620, very frequent)
- OFD1: orofaciodigital syndrome I (OMIM:311200); Orofaciodigital syndrome type 1 (ORPHA:2750, occasional)
- TWIST2: Barber-Say syndrome (ORPHA:1231, very frequent); Barber-Say syndrome (OMIM:209885, 3/12)
- KAT8: Li-Ghorbani-Weisz-Hubshman syndrome (OMIM:618974, 1/9)
- MAP3K7: cardiospondylocarpofacial syndrome (OMIM:157800, 3/6)
- ANKRD11: KBG syndrome (OMIM:148050); KBG syndrome (ORPHA:2332, frequent)
- EFNB1 (ephrin B1): craniofrontonasal syndrome (OMIM:304110)
- KMT2D: Kabuki syndrome 1 (OMIM:147920, 1/1)
- ZNF148: global developmental delay, absent or hypoplastic corpus callosum, and dysmorphic facies (OMIM:617260, 1/4)
- IFT122: cranioectodermal dysplasia 1 (OMIM:218330, 2/2)
- TYR (tyrosinase): Waardenburg syndrome type 2 (ORPHA:895, occasional)
- MUSK: fetal akinesia deformation sequence 1 (OMIM:208150)
- PIGU: glycosylphosphatidylinositol biosynthesis defect 21 (OMIM:618590, 1/5)
- ZEB2: Mowat-Wilson syndrome due to a ZEB2 point mutation (ORPHA:261552, frequent); Mowat-Wilson syndrome due to monosomy 2q22 (ORPHA:261537, frequent)
- RFX7: intellectual developmental disorder, autosomal dominant 71, with behavioral abnormalities (OMIM:620330, 2/14)
- BRD4: Cornelia de Lange syndrome 6 (OMIM:620568, 1/1)
- FEM1B: neurodevelopmental disorder with behavioral, ear, and skeletal abnormalities (OMIM:621263, 1/5)
- EDN3: Waardenburg-Shah syndrome (ORPHA:897, occasional)
- SEC24C: 22q11.2 deletion syndrome (ORPHA:567, very frequent)
- LMX1B: 9q33.3q34.11 microdeletion syndrome (ORPHA:495818, frequent)
- KMT2A: Wiedemann-Steiner syndrome (ORPHA:319182, occasional)
- FLNB: Atelosteogenesis type I (ORPHA:1190, occasional)
- FBN1: Shprintzen-Goldberg syndrome (ORPHA:2462, very frequent)
- SLC26A2 (solute carrier family 26 member 2): Atelosteogenesis type II (ORPHA:56304, occasional)
- FOXC1: Axenfeld-Rieger syndrome (ORPHA:782, occasional)
- ACTB (actin beta): ACTB-associated syndromic thrombocytopenia (OMIM:620475, 4/7); Baraitser-Winter cerebrofrontofacial syndrome (ORPHA:2995, very frequent)
- RNF125 (ring finger protein 125): Tenorio syndrome (OMIM:616260, 1/6)
- XPO1: 2p15p16.1 microdeletion syndrome (ORPHA:261349, very frequent)
- REL: 2p15p16.1 microdeletion syndrome (ORPHA:261349, very frequent)
- TBL1XR1: Pierpont syndrome (OMIM:602342); Pierpont syndrome (ORPHA:487825, frequent)
- BCL11A: 2p15p16.1 microdeletion syndrome (ORPHA:261349, very frequent)
- ARL3 (ARF like GTPase 3): Joubert syndrome 35 (OMIM:618161)
- AFG2B: neurodevelopmental disorder with hearing loss and spasticity (OMIM:619616, 1/25)
- GNB2: neurodevelopmental disorder with hypotonia and dysmorphic facies (OMIM:619503, 1/12)
- GJA1: Craniometaphyseal dysplasia (ORPHA:1522, frequent); oculodentodigital dysplasia, autosomal recessive (OMIM:257850); craniometaphyseal dysplasia, autosomal recessive (OMIM:218400)
- PPP2R5C (protein phosphatase 2 regulatory subunit B'gamma): Houge-Janssens syndrome 4 (OMIM:621185, 1/24)
- H1-4: Rahman syndrome (OMIM:617537, 5/5)
- DVL3: autosomal dominant Robinow syndrome 3 (OMIM:616894, 2/4)
- HECW2: neurodevelopmental disorder with hypotonia, seizures, and absent language (OMIM:617268)
- SPOP: neurodevelopmental disorder with microcephaly and dysmorphic facies (OMIM:618828, 1/2)
- EDNRB: Waardenburg-Shah syndrome (ORPHA:897, occasional); Waardenburg syndrome type 2 (ORPHA:895, occasional)
- HIRA: 22q11.2 deletion syndrome (ORPHA:567, very frequent)
- ZMPSTE24: Restrictive dermopathy (ORPHA:1662, very frequent)
- RNU4-2: neurodevelopmental disorder with hypotonia, brain anomalies, distinctive facies, and absent language (OMIM:620851, 1/49)
- PITX2: Axenfeld-Rieger syndrome (ORPHA:782, occasional)
- RPS6KA3: Coffin-Lowry syndrome (OMIM:303600)
- TAPT1: complex lethal osteochondrodysplasia (OMIM:616897)
- CHD6: Hallermann-Streiff syndrome (ORPHA:2108, frequent)
- PLCB4: auriculocondylar syndrome 2B (OMIM:620458, 1/1)
- CILK1: Cranioectodermal dysplasia 6 (OMIM:621337, 2/2)
- PAX3: Waardenburg syndrome type 1 (OMIM:193500, 3/3); Waardenburg syndrome type 3 (ORPHA:896, frequent); Waardenburg syndrome type 3 (OMIM:148820, 2/2); 2 more
- HHAT: Chondrodysplasia-difference of sex development syndrome (ORPHA:1422, very frequent)
- ADAT3: intellectual disability-strabismus syndrome (OMIM:615286); Intellectual disability-strabismus syndrome (ORPHA:363528, occasional)
- PIGQ: developmental and epileptic encephalopathy, 77 (OMIM:618548, 1/1)
- ANKH: Craniometaphyseal dysplasia (ORPHA:1522, frequent); craniometaphyseal dysplasia, autosomal dominant (OMIM:123000, 1/1)
- KIFBP: Goldberg-Shprintzen syndrome (OMIM:609460)
- ZFX: intellectual developmental disorder, X-linked, syndromic 37 (OMIM:301118, 1/18)
- MAFB: Multicentric carpo-tarsal osteolysis with or without nephropathy (ORPHA:2774, occasional)
- ATRX: X-linked alpha-thalassemia-intellectual disability syndrome (ORPHA:847, frequent)
- JMJD1C: 22q11.2 deletion syndrome (ORPHA:567, very frequent)
- CDH11: Branchioskeletogenital syndrome (ORPHA:1299, very frequent)
- LZTR1: Noonan syndrome 2 (OMIM:605275, 2/20)
- CDK13 (cyclin dependent kinase 13): congenital heart defects, dysmorphic facial features, and intellectual developmental disorder (OMIM:617360, 1/7)
- C2CD3: orofaciodigital syndrome type 14 (OMIM:615948, 1/1); Orofaciodigital syndrome type 14 (ORPHA:434179, frequent)
- SNAI2: Waardenburg syndrome type 2 (ORPHA:895, occasional)
- PIK3R2: Megalencephaly-polymicrogyria-postaxial polydactyly-hydrocephalus syndrome (ORPHA:83473, frequent)
- MASP1 (MBL associated serine protease 1): 3MC syndrome 1 (OMIM:257920, 2/3); 3MC syndrome (ORPHA:293843, frequent)
- STXBP1: 9q33.3q34.11 microdeletion syndrome (ORPHA:495818, frequent)
- TBX1: 22q11.2 deletion syndrome (ORPHA:567, very frequent)
- COLEC10: 3MC syndrome (ORPHA:293843, frequent)
- ESAM: neurodevelopmental disorder with intracranial hemorrhage, seizures, and spasticity (OMIM:620371, 2/2)
- PDE4D: Acrodysostosis (ORPHA:950, frequent)
- PTCH2: Gorlin syndrome (ORPHA:377, occasional)
- ATP6V1B2: Zimmermann-Laband syndrome (ORPHA:3473, occasional)
- SOX10: Waardenburg-Shah syndrome (ORPHA:897, occasional); Peripheral demyelinating neuropathy-central dysmyelinating leukodystrophy-Waardenburg syndrome-Hirschsprung disease (ORPHA:163746, very frequent); Waardenburg syndrome type 2 (ORPHA:895, occasional)
- CHRNG: Autosomal recessive multiple pterygium syndrome (ORPHA:2990, frequent)
- ADAMTS18: microcornea-myopic chorioretinal atrophy (OMIM:615458, 8/8)
- PIK3R1: SHORT syndrome (OMIM:269880); SHORT syndrome (ORPHA:3163, occasional)
- MYOD1: myopathy, congenital, with diaphragmatic defects, respiratory insufficiency, and dysmorphic facies (OMIM:618975, 1/1)
- NOTCH3: lateral meningocele syndrome (OMIM:130720, 2/6)
- ADAMTS2: Ehlers-Danlos syndrome, dermatosparaxis type (OMIM:225410, 2/5)
- SUFU (SUFU negative regulator of hedgehog signaling): Gorlin syndrome (ORPHA:377, occasional)
- PGBD5: neurodevelopmental disorder with seizures, hypotonia, and variable spasticity (OMIM:621482, 6/9)
- ZSWIM6: acromelic frontonasal dysostosis (OMIM:603671, 4/4); Acromelic frontonasal dysplasia (ORPHA:1827, very frequent)
- NEK1: orofaciodigital syndrome II (OMIM:252100, frequent); Orofaciodigital syndrome type 2 (ORPHA:2751, occasional)
- PTH1R: Blomstrand lethal chondrodysplasia (ORPHA:50945, very frequent); metaphyseal chondrodysplasia, Jansen type (OMIM:156400, 6/6)
- DHCR24: desmosterolosis (OMIM:602398, 1/10)
- HNRNPU: 1q44 microdeletion syndrome (ORPHA:238769, frequent)
- NSD2: Rauch-Steindl syndrome (OMIM:619695, 1/1)
- KCTD1: Scalp-ear-nipple syndrome (ORPHA:2036, frequent); scalp-ear-nipple syndrome (OMIM:181270, 5/17)
- MSL3: Basilicata-Akhtar syndrome (OMIM:301032, 11/16)
- IFT52: short-rib thoracic dysplasia 16 with or without polydactyly (OMIM:617102, 1/1)
- CDH2: agenesis of corpus callosum, cardiac, ocular, and genital syndrome (OMIM:618929, 1/9)
- AKT3: Megalencephaly-polymicrogyria-postaxial polydactyly-hydrocephalus syndrome (ORPHA:83473, frequent)
- OTUD5: multiple congenital anomalies-neurodevelopmental syndrome, X-linked (OMIM:301056, 2/10)
- WDR35 (WD repeat domain 35): cranioectodermal dysplasia 2 (OMIM:613610, 2/2)
- ALG9: ALG9-CDG (ORPHA:79328, occasional); Gillessen-Kaesbach-Nishimura syndrome (OMIM:263210, 6/9)
- TRPM3: neurodevelopmental disorder with hypotonia, dysmorphic facies, and skeletal anomalies, with or without seizures (OMIM:620224, 1/7)
- ETFDH: multiple acyl-CoA dehydrogenase deficiency (OMIM:231680)
- RREB1: 22q11.2 deletion syndrome (ORPHA:567, very frequent)
- IDH1: Metaphyseal chondromatosis with D-2-hydroxyglutaric aciduria (ORPHA:99646, occasional)
- EFTUD2: mandibulofacial dysostosis-microcephaly syndrome (OMIM:610536); Mandibulofacial dysostosis-microcephaly syndrome (ORPHA:79113, frequent)
- HRAS: Linear nevus sebaceus syndrome (ORPHA:2612, very frequent)
- FOXL2 (forkhead box L2): Blepharophimosis-ptosis-epicanthus inversus syndrome plus (ORPHA:572333, very frequent); blepharophimosis, ptosis, and epicanthus inversus syndrome (OMIM:110100, 4/4)
- NSUN2: intellectual developmental disorder, autosomal recessive 5 (OMIM:611091, occasional)
- KDM6B (lysine demethylase 6B): neurodevelopmental disorder with coarse facies and mild distal skeletal abnormalities (OMIM:618505, 1/1)
- MID1: X-linked Opitz G/BBB syndrome (OMIM:300000, 37/37); Opitz GBBB syndrome (ORPHA:2745, frequent)
- KCNN3: Zimmermann-Laband syndrome (ORPHA:3473, occasional)
- COL18A1: Knobloch syndrome 1 (OMIM:267750, 1/24)
- PPP1R21: neurodevelopmental disorder with hypotonia, facial dysmorphism, and brain abnormalities (OMIM:619383, 2/6)
- TLK2: intellectual developmental disorder, autosomal dominant 57 (OMIM:618050)
- UBE3B: oculocerebrofacial syndrome, Kaufman type (OMIM:244450, 4/4); Oculocerebrofacial syndrome, Kaufman type (ORPHA:2707, frequent)
- COLEC11: 3MC syndrome (ORPHA:293843, frequent)
- SKI: Shprintzen-Goldberg syndrome (ORPHA:2462, very frequent); Shprintzen-Goldberg syndrome (OMIM:182212)
- NRAS: Linear nevus sebaceus syndrome (ORPHA:2612, very frequent)
- ADH5: AMED syndrome, digenic (OMIM:619151, 3/7)
- CCNQ: Syndactyly-telecanthus-anogenital and renal malformations syndrome (ORPHA:140952, frequent); syndactyly-telecanthus-anogenital and renal malformations syndrome (OMIM:300707, 5/7)
- GLI3 (GLI family zinc finger 3): Greig cephalopolysyndactyly syndrome (ORPHA:380, frequent)
- GRIA1: intellectual developmental disorder, autosomal dominant 67 (OMIM:619927, 1/4)
- DDX3X: Toriello-Carey syndrome (ORPHA:3338, very frequent)
- IFT43: cranioectodermal dysplasia 3 (OMIM:614099, 1/2)
- YY1: Gabriele-de Vries syndrome (ORPHA:506358, occasional); Gabriele de Vries syndrome (OMIM:617557, 1/7)
- CRIPT: Rothmund-Thomson syndrome type 3 (OMIM:615789, 2/2)
- FGFR2: LADD syndrome 1 (OMIM:149730, 1/4)
- ZBTB18: intellectual developmental disorder, autosomal dominant 22 (OMIM:612337, 1/1)
- MYH3: Freeman-Sheldon syndrome (OMIM:193700); Autosomal recessive multiple pterygium syndrome (ORPHA:2990, frequent)
- FLNA: terminal osseous dysplasia-pigmentary defects syndrome (OMIM:300244, 4/6)
- UFD1: 22q11.2 deletion syndrome (ORPHA:567, very frequent)
- PIGL: CHIME syndrome (OMIM:280000, 1/2)
- ETFB: multiple acyl-CoA dehydrogenase deficiency (OMIM:231680)
- PURA: PURA-related severe neonatal hypotonia-seizures-encephalopathy syndrome due to a point mutation (ORPHA:438216, occasional); PURA-related severe neonatal hypotonia-seizures-encephalopathy syndrome due to a point mutation (OMIM:616158, occasional); Severe neonatal hypotonia-seizures-encephalopathy syndrome due to 5q31.3 microdeletion (ORPHA:314655, frequent)
- CHST14: Ehlers-Danlos syndrome, musculocontractural type 1 (OMIM:601776)
- UBR7: Li-Campeau syndrome (OMIM:619189, 1/7)
- COMT: 22q11.2 deletion syndrome (ORPHA:567, very frequent)
- DSE: Ehlers-Danlos syndrome, musculocontractural type 2 (OMIM:615539, 1/1)
- PQBP1: Renpenning syndrome (OMIM:309500, 2/14)
- MAP2K2: cardiofaciocutaneous syndrome 4 (OMIM:615280)
- ACBD6: neurodevelopmental disorder with progressive movement abnormalities (OMIM:620785, 3/45)
- ANKLE2: microcephaly 16, primary, autosomal recessive (OMIM:616681, 1/2)
- EXOSC1: pontocerebellar hypoplasia, type 1F (OMIM:619304, 1/1)
- SNX14: Intellectual disability-coarse face-macrocephaly-cerebellar hypotrophy syndrome (ORPHA:397709, occasional)
- CCND2: Megalencephaly-polymicrogyria-postaxial polydactyly-hydrocephalus syndrome (ORPHA:83473, frequent)
- KRAS: Linear nevus sebaceus syndrome (ORPHA:2612, very frequent); Oculoectodermal syndrome (ORPHA:3339, frequent)
- TFAP2A: branchiooculofacial syndrome (OMIM:113620)
- MARK2 (microtubule affinity regulating kinase 2): autosomal dominant intellectual developmental disorder 76 (OMIM:621285, 1/28)
- IFT140: Cranioectodermal dysplasia 5 (OMIM:621180, 1/1)
- MITF: Waardenburg-Shah syndrome (ORPHA:897, occasional); Waardenburg syndrome type 2 (ORPHA:895, occasional)
- EBP: MEND syndrome (ORPHA:401973, frequent)
- KDM6A: Kabuki syndrome 1 (OMIM:147920, 1/1)
- HDAC8: Cornelia de Lange syndrome 5 (OMIM:300882)
- ETFA: multiple acyl-CoA dehydrogenase deficiency (OMIM:231680)
- FOXP2: 7q31 microdeletion syndrome (ORPHA:251061, occasional)
- LMNA: Restrictive dermopathy (ORPHA:1662, very frequent)
- KCNH1: Zimmermann-Laband syndrome (ORPHA:3473, occasional)
- AMOTL1: craniofaciocardiohepatic syndrome (OMIM:621192, 2/2)
- AGO1: neurodevelopmental disorder with language delay and behavioral abnormalities, with or without seizures (OMIM:620292, 1/1)
- B4GALT7: B4GALT7-related spondylodysplastic Ehlers-Danlos syndrome (ORPHA:75496, frequent)
- PTCH1: Gorlin syndrome (ORPHA:377, occasional)
- RAB23: RAB23-related Carpenter syndrome (OMIM:201000)
- DDB1: White-Kernohan syndrome (OMIM:619426, 2/8)
- FGFR1: osteoglophonic dysplasia (OMIM:166250, 3/5); Hartsfield syndrome (ORPHA:2117, very frequent)
- IRX5: craniofacial dysplasia - osteopenia syndrome (OMIM:611174, 2/2)
- DDHD2: hereditary spastic paraplegia 54 (OMIM:615033)
- HNRNPR: neurodevelopmental disorder with dysmorphic facies and skeletal and brain abnormalities (OMIM:620073, 1/4)
- USP9X: X-linked female restricted facial dysmorphism-short stature-choanal atresia-intellectual disability (ORPHA:480880, occasional)
- VPS33A: mucopolysaccharidosis-plus syndrome (OMIM:617303, 13/13); Mucopolysaccharidosis-like syndrome with congenital heart defects and hematopoietic disorders (ORPHA:505248, occasional)
- ZMYM2: neurodevelopmental-craniofacial syndrome with variable renal and cardiac abnormalities (OMIM:619522, 1/19)
- STAC3: Bailey-Bloch congenital myopathy (OMIM:255995)
- GP1BB: 22q11.2 deletion syndrome (ORPHA:567, very frequent)
- EFEMP1: cutis laxa, autosomal recessive, type 1d (OMIM:620780, 3/3)
- CDK10: Al Kaissi syndrome (OMIM:617694, 7/9)
- ALX4: Frontonasal dysplasia-alopecia-genital anomalies syndrome (ORPHA:228390, very frequent); frontonasal dysplasia with alopecia and genital anomaly (OMIM:613451, 2/2)
- TRAF7: cardiac, facial, and digital anomalies with developmental delay (OMIM:618164, 14/42)
- KITLG: Waardenburg syndrome type 2 (ORPHA:895, occasional); Waardenburg syndrome 2F (OMIM:619947, 1/1)
- NFIX: 19p13.3 microduplication syndrome (ORPHA:447980, frequent)
- PRKAR1A: Acrodysostosis (ORPHA:950, frequent)
- ACTG1: Baraitser-winter syndrome 2 (OMIM:614583); Baraitser-Winter cerebrofrontofacial syndrome (ORPHA:2995, very frequent)
- NOTCH2: acroosteolysis dominant type (OMIM:102500); Hajdu-Cheney syndrome (ORPHA:955, frequent)
- SETD5 (SET domain containing 5): Distal deletion 3p syndrome (ORPHA:1620, very frequent)
- TBC1D32: orofaciodigital syndrome IX (OMIM:258865)
- CREBBP (CREB binding lysine acetyltransferase): Menke-Hennekam syndrome 1 (OMIM:618332, 13/24); Menke-Hennekam syndrome (ORPHA:592574, frequent)
- GPRASP2: X-linked external auditory canal atresia-dilated internal auditory canal-facial dysmorphism syndrome (OMIM:301018, 4/4)

Genes in whose patients this phenotype was looked for and not seen (1):
- EMILIN1 (elastin microfibril interfacer 1): arterial tortuosity-bone fragility syndrome (OMIM:620908, 0/4)
